nucleosome
Homo sapiens, miEAA, miRPathDB GO Cellular component mature

microRNAs (26):
hsa-miR-1180-3p, hsa-miR-1276, hsa-miR-1293, hsa-miR-146a-3p, hsa-miR-296-3p, hsa-miR-34a-5p, hsa-miR-363-5p, hsa-miR-3940-5p, hsa-miR-4483, hsa-miR-4507, hsa-miR-4766-5p, hsa-miR-5693, hsa-miR-615-3p, hsa-miR-629-5p, hsa-miR-652-3p, hsa-miR-6745, hsa-miR-6748-5p, hsa-miR-6756-5p, hsa-miR-6766-5p, hsa-miR-6792-5p, hsa-miR-6802-5p, hsa-miR-6822-3p, hsa-miR-6839-3p, hsa-miR-760, hsa-miR-8057,
hsa-miR-98-5p
